# CH5424802

Organism: Homo sapiens
Source: KEA3, KinomeScan library
Content: kinases bound by a drug in KINOMEscan assays

Kinases bound (86):
ABL1, ALK, AXL, BLK, CAMK2A, CAMK2G, CAMKK2, CHEK2, CLK1, CLK2, CLK4, CSNK1A1, CSNK1A1L, CSNK1D, CSNK1E, CSNK2A1, DAPK1, DAPK2, DAPK3, DCLK3, DYRK1A, DYRK1B, EGFR, EPHB1, EPHB2,
FER, FES, FGR, FLT3, FRK, GAK, HCK, HIPK2, HIPK3, HIPK4, INSR, INSRR, IRAK1, ITK, KCC2D, KIT, KKCC1, KPCD1, LCK, LRRK2, LTK, LYN, M4K1, M4K3, MAP4K2,
MAP4K4, MELK, MERTK, MINK1, MYLK, NTRK1, OSR1, PAK2, PGFRB, PHKG1, PHKG2, PIM1, PIM2, PIM3, PTK2, PTK2B, RET, RIPK2, RPS6KA1, RPS6KA2, RPS6KA3, RPS6KA4, RPS6KA6, SLC12A7, SLK,
STK10, STK17A, STK17B, STK33, STK39, TNIK, TNK1, TNK2, TSSK1B, TTK, YES1
